Transcription factor: ZNF667 (zinc finger protein 667)
Species: Homo sapiens
Database: ChEA3 tissue library, ovary
Content: genes co-expressed with the factor in samples of this tissue

Co-expressed genes (300):
AL023806.1, RP11-390M11.1, ZNF549, ZNF347, SLC25A16, CNOT2, RPL23AP36, RP4-575N6.2, RP11-346I3.2, TMEM213, ZNF546, RSKR, PRR23C, SLC35G4, TBC1D32, C6orf118, P2RX3, MARCKSL1P2, TRIM22, KRT18P31, RP11-388M20.7, RP11-65N13.6, SERINC4, CTD-2521M24.4, DHX9P1,
RP11-15G8.1, TTLL5, PAIP1P1, ZNF554, AC110926.4, TRNT1, ACTG1P4, DUOX1, RP5-827C21.1, ZNF766, FBXO15, LRIG2, ICA1L, ATP6V1G2, ZNF470, MTCO1P25, CTD-2540L5.9, SIGLEC9, CMSS1, CHST5, ZNF662, LYPLA2P2, FKBP14, HTN1, SETP4,
RP11-2I17.1, LRTOMT, RPL13P4, RP11-454F8.2, FOXI3, ZNF807P, NUBPL, MUC6, FAM149B1P1, DDX11L16, CALHM5, TUBGCP5, RNFT2, RPL7P41, ATXN1, SEC14L5, DOCK11P1, GLRA3, DPH3P2, PDHX, SPDYE9, PLEKHD1, ZNF558, RPS27AP2, AC004893.10,
CTD-3035D6.1, NDUFB4P11, ZNF577, KRT16P1, ABCB10P1, RP11-506B6.7, NANOGNBP3, ZNF683, OR52X1P, RABL2A, SUZ12P1, ZNF595, RP4-701O16.5, RP11-293A21.2, ZNF780A, PABPC1L2B, RP11-989E6.13, ZNF677, SETD4, LNX2, POU6F1, MOXD2P, CHEK1, IFT22, HTR5BP,
MYCT1, NBPF3, RPS20P24, CEP57L1, RPS8P3, GS1-44D20.1, AGO2, GAPDHP46, MTO1, RP11-416N13.1, GAB3, RALGAPA2, AC073065.3, RP11-274J7.3, LINC00674, RP4-730K3.3, FTH1P23, MUC22, ZNF326, ZNF438, RPS6P25, HSP90AB3P, ETF1P2, ZNF773, SNX18P3,
NPIPA8, FEM1AP4, RNF122, RP11-440D17.2, SRRM4, SHE, CTD-2014B16.2, AC008746.5, CDCP2, MIPEPP1, RCBTB2P1, FAAP24, SLC38A6, KAT2A, EEF1A1P22, SLC25A53, DRAXIN, SUCLG2P2, CYP7B1, ZNF333, PDE4DIPP4, ZIM3, MISFA, LRRC2, RP11-578F21.3,
AIPL1, MSS51, MTND2P12, CLCC1, PGAM1P11, CFAP74, KANSL3, RP11-187E13.3, RP11-211N8.3, RP11-176H8.1, MAN1C1, LRRC36, DMAC2L, THAP6, MORC4, HAVCR2, PROSER3, ZNF665, KAT8, RNF8, RP11-420O16.2, KCNQ5, AC003002.6, CATIP, RP11-497J7.4,
UTS2B, AC005040.3, AMD1P4, FANCE, IGHV1OR16-2, NARS1P2, ARHGAP15, LRCH3, RP11-1003J3.1, DUSP28, DISC1, HOPX, MAST1, INSC, ZNF578, LAGE3P1, ADAM21P1, KCNS2, SPDYE10, OR3B1P, DDX31, LRRC74BNL, EEF1A1P15, DTWD2, RP11-465I4.3,
RP11-345E19.2, CTD-2311M21.2, TTC29, GS1-124K5.12, KLF17P1, XKR9, AL354828.1, AC005307.3, NLRP13, SDF2, BNIP3P41, PRELP, NPIPA5, SLC44A3, OR7E35P, PGBD4, ZNF141, SLC4A1, CTD-2299E8.1, MAGEB10, AC009060.2, OR4A7P, MAGEE2, FDPSP7, MTCO3P22,
CNR2, FAN1, HNRNPA1P14, RP11-629F19.1, ZNF415P1, CNPY1, XRRA1, RP11-504E21.1, CTD-2593A12.3, GPR42, CFAP54, THAP12P4, VWA5B1, RP11-210K20.6, IL17RD, CFAP46, ADAM20P3, GOLGA6L22, RP6-127F18.2, TBR1, OR3A3, PROX1, SSR1P2, RP11-25J3.2, MLECP1,
RP11-758H6.1, IGHV3-75, NECAP1P2, CTD-2315A10.2, RP11-391J13.1, EI24P3, ARHGAP28, RP11-485B17.10, HMGB1P17, BRD9P1, OR4A43P, SUGP2, RPSAP68, SPDYE11, CFAP69, CD300E, MTRFR, H3P38, MBL3P, BCLAF3, RP11-560B16.5, ACBD4, ZNF726, SULT1B1, OR56A7P,
CCDC40, RP11-323K10.1, RP11-487I5.4, OR7E26P, GALP, ACTG1P23, CCKAR, RP11-400G3.3, MAPRE1P1, DDX11L8, MTATP6P4, NIPSNAP3B, HMGB3P11, RP11-1016B18.1, PGAM4, SAP18P3, AL590763.5, ASS1P5, TCEAL5, AP001425.14, HNRNPKP1, ORC4, OR4D5, DHRS7C, RP11-777B9.1
